Organism: Saccharomyces cerevisiae S288C
Source: Saccharomyces Genome Database phenotype annotations (part 1 of 2)

Genes whose perturbation gives this phenotype (687):
- AAC3: unspecified, large-scale survey PMID:23416056
- AAH1: unspecified, large-scale survey PMID:23416056
- ABP140: unspecified, large-scale survey PMID:23416056
- ADE1: unspecified, large-scale survey PMID:23416056
- ADR1: unspecified, large-scale survey PMID:23416056
- AFG2: unspecified, large-scale survey PMID:23416056
- AGP2 (Agp2p): null, classical genetics, significant increase in the resistance to cycloheximide relative to wt PMID:37108141; null, classical genetics, null mutant grows on solid media containing 0.71 μM CHX, and in liquid media containing 0.14 μM CHX  PMID:38776347
- AHK1: unspecified, large-scale survey PMID:23416056
- AIM10: unspecified, large-scale survey PMID:23416056
- AIM32: unspecified, large-scale survey PMID:23416056
- AIM4: null, systematic mutation set PMID:21179023
- AIR2: null, systematic mutation set PMID:21179023
- ALG13: unspecified, large-scale survey PMID:23416056
- ALG14: unspecified, large-scale survey PMID:23416056
- ALG7 (UDP-N-acetylglucosamine--dolichyl-phosphate N-acetylglucosaminephosphotransferase): unspecified, large-scale survey PMID:23416056
- ALP1: null, systematic mutation set PMID:21179023
- AME1: unspecified, large-scale survey PMID:23416056
- APC11: unspecified, large-scale survey PMID:23416056
- APC5: unspecified, large-scale survey PMID:23416056
- APL5: null, systematic mutation set PMID:21179023
- APN1 (DNA-(apurinic or apyrimidinic site) lyase APN1): unspecified, large-scale survey PMID:23416056
- APP1: unspecified, large-scale survey PMID:23416056
- ARC1: unspecified, large-scale survey PMID:23416056
- ARC15: unspecified, large-scale survey PMID:23416056
- ARC35: unspecified, large-scale survey PMID:23416056
- ARC40: unspecified, large-scale survey PMID:23416056
- ARF1: null, systematic mutation set PMID:21179023
- ARG3: unspecified, large-scale survey PMID:23416056
- ARG82: unspecified, large-scale survey PMID:23416056
- ARL3: null, systematic mutation set PMID:21179023
- ARO80: unspecified, large-scale survey PMID:23416056
- ARP3: unspecified, large-scale survey PMID:23416056
- ASF1: unspecified, large-scale survey PMID:23416056
- ASF2: unspecified, large-scale survey PMID:23416056
- ASG1: null, systematic mutation set PMID:11943786
- ASM4: null, systematic mutation set PMID:21179023
- ATE1: null, systematic mutation set PMID:23445507
- ATG21: null, systematic mutation set PMID:21179023
- ATG42: unspecified, large-scale survey PMID:23416056
- ATO3: null, systematic mutation set PMID:21179023
- ATP16: unspecified, large-scale survey PMID:23416056
- ATR2 (Atr2p): unspecified, large-scale survey PMID:23416056
- AUR1 (inositol phosphorylceramide synthase): unspecified, large-scale survey PMID:23416056
- AVO1 (Avo1p): unspecified, large-scale survey PMID:23416056
- AVT2: unspecified, large-scale survey PMID:23416056
- BCK2: null, systematic mutation set PMID:21179023
- BDH2 (putative dehydrogenase BDH2): unspecified, large-scale survey PMID:23416056
- BEM2: null, systematic mutation set PMID:21179023
- BIK1: null, systematic mutation set PMID:21179023
- BLM10: null, systematic mutation set PMID:21179023
- BNI1: unspecified, large-scale survey PMID:23416056
- BNR1: null, systematic mutation set PMID:21179023
- BOI1: null, systematic mutation set PMID:21179023
- BOP2: unspecified, large-scale survey PMID:23416056
- BRE5: unspecified, large-scale survey PMID:23416056
- BRL1: unspecified, large-scale survey PMID:23416056
- BUD13: null, systematic mutation set PMID:21179023
- BUD21: null, systematic mutation set PMID:21179023
- BUD27: unspecified, large-scale survey PMID:23416056
- BUD28: unspecified, large-scale survey PMID:23416056
- BUD3: null, systematic mutation set PMID:21179023
- BUD8: null, systematic mutation set PMID:21179023
- BUG1: null, systematic mutation set PMID:21179023
- BYE1: null, systematic mutation set PMID:21179023
- CAD1: overexpression, classical genetics PMID:8226890; unspecified, large-scale survey PMID:23416056
- CAT2: unspecified, large-scale survey PMID:23416056
- CBF2 (Cbf2p): unspecified, large-scale survey PMID:23416056
- CBK1 (serine/threonine protein kinase CBK1): unspecified, large-scale survey PMID:23416056
- CCH1: null, systematic mutation set PMID:21179023
- CCL1: unspecified, large-scale survey PMID:23416056
- CCS1: null, systematic mutation set PMID:21179023
- CCT5: unspecified, large-scale survey PMID:23416056
- CDC1: unspecified, large-scale survey PMID:23416056
- CDC11: unspecified, large-scale survey PMID:23416056
- CDC123: unspecified, large-scale survey PMID:23416056
- CDC16 (anaphase promoting complex subunit CDC16): unspecified, large-scale survey PMID:23416056
- CDC21: unspecified, large-scale survey PMID:23416056
- CDC33: unspecified, large-scale survey PMID:23416056
- CDC73: null, systematic mutation set PMID:21179023
- CEG1: unspecified, large-scale survey PMID:23416056
- CET1: unspecified, large-scale survey PMID:23416056
- CIN1 (Cin1p): null, systematic mutation set PMID:21179023
- CKB2: null, systematic mutation set PMID:21179023
- CKI1 (bifunctional choline kinase/ethanolamine kinase CKI1): null, systematic mutation set PMID:21179023
- CLB1: null, systematic mutation set PMID:21179023
- CLB3: null, systematic mutation set PMID:21179023
- CLN3 (cyclin CLN3): null, systematic mutation set PMID:21179023
- CLP1: unspecified, large-scale survey PMID:23416056
- CLU1: unspecified, large-scale survey PMID:23416056
- CMP2: null, systematic mutation set PMID:21179023; unspecified, large-scale survey PMID:23416056
- COG8: null, systematic mutation set PMID:21179023
- COQ5: unspecified, large-scale survey PMID:23416056
- COT1: unspecified, large-scale survey PMID:23416056
- COX15 (Cox15p): unspecified, large-scale survey PMID:23416056
- CPR3: unspecified, large-scale survey PMID:23416056
- CPS1: unspecified, large-scale survey PMID:23416056
- CSF1 (Csf1p): unspecified, large-scale survey PMID:23416056
- CSG2 (mannosylinositol phosphorylceramide synthase regulatory subunit): null, systematic mutation set PMID:21179023
- CSL4: unspecified, large-scale survey PMID:23416056
- CSM3 (Csm3p): null, systematic mutation set PMID:21179023
- CSR2 (Csr2p): null, systematic mutation set PMID:21179023; unspecified, large-scale survey PMID:23416056
- CTR86 (Ctr86p): unspecified, large-scale survey PMID:23416056
- CUB1: unspecified, large-scale survey PMID:23416056
- CUE5 (ubiquitin-binding protein CUE5): null, systematic mutation set PMID:21179023
- CWC21: null, systematic mutation set PMID:21179023
- CWP2: unspecified, large-scale survey PMID:23416056
- CYK3: null, systematic mutation set PMID:21179023
- DAL4: unspecified, large-scale survey PMID:23416056
- DAL81: null, systematic mutation set PMID:21179023
- DBP6: unspecified, large-scale survey PMID:23416056
- DBP9: unspecified, large-scale survey PMID:23416056
- DCG1: unspecified, large-scale survey PMID:23416056
- DDC1: null, systematic mutation set PMID:21179023; unspecified, large-scale survey PMID:23416056
- DEG1: null, systematic mutation set PMID:21179023
- DIA2: unspecified, large-scale survey PMID:23416056
- DIA3: unspecified, large-scale survey PMID:23416056
- DMO1: unspecified, large-scale survey PMID:23416056
- DNF1: unspecified, large-scale survey PMID:23416056
- DOT1: null, systematic mutation set PMID:21179023
- DOT6: null, systematic mutation set PMID:21179023
- DPB3: null, systematic mutation set PMID:21179023
- DPH2: unspecified, large-scale survey PMID:23416056
- DPS1 (aspartate--tRNA ligase DPS1): unspecified, large-scale survey PMID:23416056
- DYN2 (dynein light chain): null, systematic mutation set PMID:21179023
- EAF3: null, systematic mutation set PMID:21179023
- EAF6: unspecified, large-scale survey PMID:23416056
- EAF7: null, systematic mutation set PMID:21179023
- EBP2: unspecified, large-scale survey PMID:23416056
- ECM2: unspecified, large-scale survey PMID:23416056
- ECM27: unspecified, large-scale survey PMID:23416056
- ECM30: unspecified, large-scale survey PMID:23416056
- ECM31: unspecified, large-scale survey PMID:23416056
- ECM9 (Ecm9p): unspecified, large-scale survey PMID:23416056
- EDC2: unspecified, large-scale survey PMID:23416056
- EFB1: unspecified, large-scale survey PMID:23416056
- EFT2: reduction of function, classical genetics PMID:33355653
- ELO2: null, systematic mutation set PMID:21179023
- EMC6: unspecified, large-scale survey PMID:23416056
- EMP46 (Emp46p): unspecified, large-scale survey PMID:23416056
- ENT5: null, systematic mutation set PMID:21179023; unspecified, large-scale survey PMID:23416056
- ERG5: null, classical genetics PMID:19118519
- ERG9: unspecified, large-scale survey PMID:23416056
- ESC2: null, systematic mutation set PMID:21179023
- FAD1 (FMN adenylyltransferase): unspecified, large-scale survey PMID:23416056
- FET5: unspecified, large-scale survey PMID:23416056
- FIR1: null, systematic mutation set PMID:21179023
- FIS1: unspecified, large-scale survey PMID:23416056
- FMP16: unspecified, large-scale survey PMID:23416056
- FMT1: unspecified, large-scale survey PMID:23416056
- FRE5: unspecified, large-scale survey PMID:23416056
- FRE6: unspecified, large-scale survey PMID:23416056
- FRK1: null, systematic mutation set PMID:21179023
- FUN12: unspecified, large-scale survey PMID:23416056
- FUN26: unspecified, large-scale survey PMID:23416056
- FUS2 (Fus2p): unspecified, large-scale survey PMID:23416056
- FUS3: unspecified, large-scale survey PMID:23416056
- FYV6: unspecified, large-scale survey PMID:23416056
- FZO1 (mitofusin): unspecified, large-scale survey PMID:23416056
- GAD1: unspecified, large-scale survey PMID:23416056
- GAG1: unspecified, large-scale survey PMID:23416056
- GAL4: null, systematic mutation set PMID:21179023
- GAS1: null, systematic mutation set PMID:21179023
- GAT2: unspecified, large-scale survey PMID:23416056
- GBP2: null, systematic mutation set PMID:21179023
- GCD6 (translation initiation factor eIF2B catalytic subunit epsilon): unspecified, large-scale survey PMID:23416056
- GCV2: unspecified, large-scale survey PMID:23416056
- GDA1: null, systematic mutation set PMID:21179023
- GEF1: unspecified, large-scale survey PMID:23416056
- GEM1: unspecified, large-scale survey PMID:23416056
- GET1: null, systematic mutation set PMID:21179023
- GET3: null, systematic mutation set PMID:21179023
- GFA1: unspecified, large-scale survey PMID:23416056
- GIP1: unspecified, large-scale survey PMID:23416056
- GIT1: unspecified, large-scale survey PMID:23416056
- GLN3 (nitrogen-responsive transcriptional regulator GLN3): unspecified, large-scale survey PMID:23416056
- GOS1: null, systematic mutation set PMID:21179023
- GPX1: unspecified, large-scale survey PMID:23416056
- GSF2 (Gsf2p): unspecified, large-scale survey PMID:23416056
- GSM1: unspecified, large-scale survey PMID:23416056
- GTT3: unspecified, large-scale survey PMID:23416056
- GUP1: null, systematic mutation set PMID:21179023
- HAL1: null, systematic mutation set PMID:21179023
- HAP5: unspecified, large-scale survey PMID:23416056
- HAT2: unspecified, large-scale survey PMID:23416056
- HBS1: unspecified, large-scale survey PMID:23416056
- HEM14 (oxygen-dependent protoporphyrinogen oxidase): unspecified, large-scale survey PMID:23416056
- HFM1: unspecified, large-scale survey PMID:23416056
- HHF1: null, systematic mutation set PMID:21179023
- HHT2: unspecified, large-scale survey PMID:23416056
- HIR1: unspecified, large-scale survey PMID:23416056
- HIR3: null, systematic mutation set PMID:21179023
- HLJ1: null, systematic mutation set PMID:21179023
- HOC1: null, systematic mutation set PMID:21179023
- HOL1: unspecified, large-scale survey PMID:23416056
- HOM6: unspecified, large-scale survey PMID:23416056
- HPC2: unspecified, large-scale survey PMID:23416056
- HSM3: null, systematic mutation set PMID:21179023
- HST2: null, classical genetics PMID:17110954
- HST4: null, systematic mutation set PMID:21179023
- HTA1: null, systematic mutation set PMID:21179023
- HXT2: unspecified, large-scale survey PMID:23416056
- ICE2: null, systematic mutation set PMID:21179023
- IES2 (Ies2p): null, systematic mutation set PMID:21179023
- IFA38: null, systematic mutation set PMID:21179023
- ILV5: unspecified, large-scale survey PMID:23416056
- INO1: unspecified, large-scale survey PMID:23416056
- INO2 (Ino2p): unspecified, large-scale survey PMID:23416056
- IPI1: unspecified, large-scale survey PMID:23416056
- IQG1: unspecified, large-scale survey PMID:23416056
- IRA2: null, systematic mutation set PMID:21179023
- IRC14: unspecified, large-scale survey PMID:23416056
- IRC23: overexpression, classical genetics PMID:34482605
- IRC3: unspecified, large-scale survey PMID:23416056
- IRR1: null, heterozygous diploid, growth in liquid medium PMID:23531409
- ISM1: unspecified, large-scale survey PMID:23416056
- ISW1: null, systematic mutation set PMID:21179023
- KAR5: null, systematic mutation set PMID:21179023
- KGD1: unspecified, large-scale survey PMID:23416056
- KGD2: unspecified, large-scale survey PMID:23416056
- KIN3: unspecified, large-scale survey PMID:23416056
- KIN82: unspecified, large-scale survey PMID:23416056
- KIP1: unspecified, large-scale survey PMID:23416056
- KNS1: null, systematic mutation set PMID:21179023
- KRE2: unspecified, large-scale survey PMID:23416056
- KRE28: unspecified, large-scale survey PMID:23416056
- KRE6: unspecified, large-scale survey PMID:23416056
- KRS1: unspecified, large-scale survey PMID:23416056
- KSP1: null, systematic mutation set PMID:21179023; unspecified, large-scale survey PMID:23416056
- KTR2: null, systematic mutation set PMID:21179023
- LAF1: null, systematic mutation set PMID:21179023
- LAG1: null, systematic mutation set PMID:21179023
- LCB4: null, systematic mutation set PMID:21179023
- LCD1: unspecified, large-scale survey PMID:23416056
- LCL1: unspecified, large-scale survey PMID:23416056
- LEO1: null, systematic mutation set PMID:21179023
- LFT1: unspecified, large-scale survey PMID:23416056
- LHP1: null, systematic mutation set PMID:21179023
- LIA1: unspecified, large-scale survey PMID:23416056
- LIP5: unspecified, large-scale survey PMID:23416056
- LPX1: unspecified, large-scale survey PMID:23416056
- LSM6: unspecified, large-scale survey PMID:23416056
- LSM7 (Sm-like protein LSM7): null, systematic mutation set PMID:21179023
- LSM8: unspecified, large-scale survey PMID:23416056
- LST4: unspecified, large-scale survey PMID:23416056
- LST8: unspecified, large-scale survey PMID:23416056
- LYS2: unspecified, large-scale survey PMID:23416056
- MAD1: null, systematic mutation set PMID:21179023
- MAD3: null, systematic mutation set PMID:21179023
- MAF1: unspecified, large-scale survey PMID:23416056
- MAK3: null, systematic mutation set PMID:21179023
- MAL12: unspecified, large-scale survey PMID:23416056
- MAM1: unspecified, large-scale survey PMID:23416056
- MAS2: unspecified, large-scale survey PMID:23416056
- MBP1: null, systematic mutation set PMID:21179023
- MCD1 (kleisin alpha): unspecified, large-scale survey PMID:23416056
- MCM21: null, systematic mutation set PMID:21179023
- MDH3: unspecified, large-scale survey PMID:23416056
- MDS3: unspecified, large-scale survey PMID:23416056
- MEC1: unspecified, large-scale survey PMID:23416056; reduction of function, classical genetics, elevated temperature (33°C) PMID:30130531
- MED4: unspecified, large-scale survey PMID:23416056
- MES1: unspecified, large-scale survey PMID:23416056
- MET12: unspecified, large-scale survey PMID:23416056
- MET17 (bifunctional cysteine synthase/O-acetylhomoserine aminocarboxypropyltransferase MET17): unspecified, large-scale survey PMID:23416056
- MET18: null, systematic mutation set PMID:23445507
- MFT1: null, systematic mutation set PMID:21179023
- MGE1: unspecified, large-scale survey PMID:23416056
- MID1: unspecified, large-scale survey PMID:23416056
- MIP1: unspecified, large-scale survey PMID:23416056
- MKT1: unspecified, large-scale survey PMID:23416056
- MLH1: unspecified, large-scale survey PMID:23416056
- MLP2: null, systematic mutation set PMID:21179023
- MMS1: null, systematic mutation set PMID:21179023
- MMS2 (E2 ubiquitin-conjugating protein MMS2): unspecified, large-scale survey PMID:23416056
- MND2: unspecified, large-scale survey PMID:23416056
- MNE1: unspecified, large-scale survey PMID:23416056
- MOG1: null, systematic mutation set PMID:21179023
- MON2: null, systematic mutation set PMID:21179023
- MRC1: null, systematic mutation set PMID:21179023
- MRE11: null, systematic mutation set PMID:21179023
- MRL1: unspecified, large-scale survey PMID:23416056
- MRPL10: unspecified, large-scale survey PMID:23416056
- MRPL16: unspecified, large-scale survey PMID:23416056
- MRPL7: unspecified, large-scale survey PMID:23416056
- MRPL8: unspecified, large-scale survey PMID:23416056
- MRPS17: unspecified, large-scale survey PMID:23416056
- MRPS18: unspecified, large-scale survey PMID:23416056
- MRPS35: unspecified, large-scale survey PMID:23416056
- MRT4: null, systematic mutation set PMID:21179023
- MRX16: unspecified, large-scale survey PMID:23416056
- MSA2 (Msa2p): null, systematic mutation set PMID:21179023
- MSB4: unspecified, large-scale survey PMID:23416056
- MSC1: unspecified, large-scale survey PMID:23416056
- MSC3: null, systematic mutation set PMID:21179023
- MSD1: unspecified, large-scale survey PMID:23416056
- MSE1: unspecified, large-scale survey PMID:23416056
- MSH1: unspecified, large-scale survey PMID:23416056
- MSH6: null, systematic mutation set PMID:23445507
- MSI1: null, systematic mutation set PMID:21179023
- MSL5: unspecified, large-scale survey PMID:23416056
- MSR1: unspecified, large-scale survey PMID:23416056
- MSS18 (Mss18p): null, systematic mutation set PMID:21179023
- MSW1: unspecified, large-scale survey PMID:23416056
- MTC4: null, systematic mutation set PMID:21179023; unspecified, large-scale survey PMID:23416056
- MTG1: unspecified, large-scale survey PMID:23416056
- MTQ2: unspecified, large-scale survey PMID:23416056
- MTR2: unspecified, large-scale survey PMID:23416056
- MTW1: unspecified, large-scale survey PMID:23416056
- MUB1: null, systematic mutation set PMID:21179023
- MUD2: null, systematic mutation set PMID:21179023
- NAF1: unspecified, large-scale survey PMID:23416056
- NAM2: unspecified, large-scale survey PMID:23416056
- NAM7: null, systematic mutation set PMID:21179023
- NAR1: unspecified, large-scale survey PMID:23416056
- NAT2: unspecified, large-scale survey PMID:23416056
- NCE102: unspecified, large-scale survey PMID:23416056
- NEJ1: null, systematic mutation set PMID:21179023
- NEL1: unspecified, large-scale survey PMID:23416056
- NEW1: unspecified, large-scale survey PMID:23416056
- NHA1: unspecified, large-scale survey PMID:23416056
- NHP6A: null, systematic mutation set PMID:21179023
- NIP1 (translation initiation factor eIF3 core subunit c): unspecified, large-scale survey PMID:23416056
- NMT1: unspecified, large-scale survey PMID:23416056
- NOP12: null, systematic mutation set PMID:21179023
- NPL4: null, systematic mutation set PMID:21179023
- NSE4: unspecified, large-scale survey PMID:23416056
- NTE1: unspecified, large-scale survey PMID:23416056
- NTG2: unspecified, large-scale survey PMID:23416056
- NTO1 (Nto1p): null, systematic mutation set PMID:21179023
- NUF2: unspecified, large-scale survey PMID:23416056
- NUP188 (Nup188p): null, systematic mutation set PMID:21179023
- NUP2: null, systematic mutation set PMID:21179023
- NUP42: null, systematic mutation set PMID:21179023
- OPI1: null, systematic mutation set PMID:21179023
- OPI11: unspecified, large-scale survey PMID:23416056
- OPT1: unspecified, large-scale survey PMID:23416056
- OPY1: null, systematic mutation set PMID:23445507
- PAT1: null, systematic mutation set PMID:21179023
- PBN1: unspecified, large-scale survey PMID:23416056
- PBP1: unspecified, large-scale survey PMID:23416056
- PBS2: null, systematic mutation set PMID:21179023
- PCM1: unspecified, large-scale survey PMID:23416056
- PCT1: null, systematic mutation set PMID:21179023
- PDR1: gain of function, classical genetics PMID:8861209; gain of function, classical genetics PMID:3316228; gain of function, classical genetics PMID:18469127; 2 more
- PDR15: unspecified, large-scale survey PMID:23416056
- PDR3: gain of function, classical genetics, glucose (2%) PMID:3329042; reduction of function, classical genetics, glucose (2%) PMID:3329042; unspecified, large-scale survey PMID:23416056

Phenotype: resistance to chemicals: increased (cycloheximide)
Parent terms: is a resistance to chemicals: increased
